Organism: Homo sapiens
Source: DisGeNET, all sources
Class: Disease or Syndrome

Score below 0.1, mostly text-mined (37):
- CSF1R (colony stimulating factor 1 receptor)
- HLA-DRB1 (major histocompatibility complex, class II, DR beta 1)
- IFNB1 (interferon beta 1)
- TNF (tumor necrosis factor)
- RBM45 (RNA binding motif protein 45)
- ASIC1 (acid sensing ion channel subunit 1)
- APOE (apolipoprotein E)
- CASP8 (caspase 8)
- MS4A1 (membrane spanning 4-domains A1)
- CSF2 (colony stimulating factor 2)
- CTNNB1 (catenin beta 1)
- GEM (GTP binding protein overexpressed in skeletal muscle)
- GRN (granulin precursor)
- HMGB1 (high mobility group box 1)
- IL7R (interleukin 7 receptor)
- IL10 (interleukin 10)
- CXCL10 (C-X-C motif chemokine ligand 10)
- KIR3DL1 (killer cell immunoglobulin like receptor, three Ig domains and long cytoplasmic tail 1)
- LAMC2 (laminin subunit gamma 2)
- MTR (5-methyltetrahydrofolate-homocysteine methyltransferase)
- OMG (oligodendrocyte myelin glycoprotein)
- P2RX7 (purinergic receptor P2X 7)
- PLP1 (proteolipid protein 1)
- SLC6A3 (solute carrier family 6 member 3)
- THBS1 (thrombospondin 1)
- WNT1 (Wnt family member 1)
- RNMT (RNA guanine-7 methyltransferase)
- ADIPOQ (adiponectin, C1Q and collagen domain containing)
- CXCL13 (C-X-C motif chemokine ligand 13)
- KIF1B (kinesin family member 1B)
- KRT20 (keratin 20)
- ATF7IP (activating transcription factor 7 interacting protein)
- C9orf72 (C9orf72-SMCR8 complex subunit)
- TGM6 (transglutaminase 6)
- MIR191 (microRNA 191)
- MIR376C (microRNA 376c)
- MIR375 (microRNA 375)

Disease: Multiple Sclerosis, Primary Progressive
UMLS: C0751964
